# calcium:proton antiporter activity

Organism: Homo sapiens
Source: Gene Ontology annotations
Aspect: molecular function
Evidence codes: IBA biological aspect of ancestor; IDA direct assay; IEA electronic annotation; IMP mutant phenotype

Enables the transfer of a solute or solutes from one side of a membrane to the other according to the reaction: Ca2+(in) + H+(out) = Ca2+(out) + H+(in).

Genes annotated directly (2):
- GHITM (growth hormone inducible transmembrane protein): enables, IMP PMID:36321428
- LETM1 (leucine zipper and EF-hand containing transmembrane protein 1): enables, IDA PMID:19797662; IBA; IEA

Identifier: GO:0015369
Synonyms: calcium:hydrogen antiporter activity
Parent terms: is a calcium:monoatomic cation antiporter activity; is a metal cation:proton antiporter activity
